Organism: Homo sapiens
Source: Orphanet rare diseases and associated genes

Associated genes (1):
- IVD (isovaleryl-CoA dehydrogenase): disease-causing germline mutation(s)

Disease: Isovaleric acidemia
A rare, autosomal recessive, organic aciduria that is characterized by variable clinical presentation ranging from acute neonatal onset of metabolic decompensation to later onset of chronic, non-specific manifestations including failure to thrive and/or developmental delay. All patients are prone to intermittent, acute metabolic decompensation. During metabolic episodes, urine analysis demonstrates elevated isovaleric acid derivatives.
Identifier: ORPHA:33
Parent terms: is a Classic organic aciduria; is a Rare syndromic intellectual disability without multiple congenital anomalies/dysmorphic syndrome
